# GATA6 (GATA binding protein 6) (part 2 of 4)

Organism: Homo sapiens
Source: TFLink, small- and large-scale evidence

Targets, continued:
F7, KLHDC8A, RNF32, PPHLN1, NDNF, SYNPO, SLC27A2, VDR, H2AC21, CSNK1G1, AKAP9, TBC1D8B, GAS2L3, NACA, FST, IDH3B, STX17, AUP1, ARL2-SNX15, EIF1AY, APEX2, SFXN5, DEUP1, SUGT1, LRRC73,
PDLIM5, MGARP, HASPIN, LRAT, CCDC93, CDIPT, PATZ1, RPA1, ZNF511-PRAP1, MARCHF2, TCEANC, FBXO8, CUEDC1, ZFY, WDR87, EVC, INSM1, ZNF789, GZMH, PSMD2, BTNL8, ZNF74, MC3R, AAMP, CEP20,
B3GNT8, PSEN2, POU2AF3, OSR1, FAM13B, GJB3, BRF2, RALGPS2, HEBP2, SALL3, ADAM11, CLDN18, LMAN2L, PTPN1, ZNF559, RPS19, WASHC3, GPHRA, NPNT, TSEN15, ZNF514, NUP58, FOS, ZC3H12D, ABCC3,
CFAP45, CELA3A, COQ10A, RNF19A, SKIL, ARHGAP44, SIKE1, DGKA, MISO1, UBE2C, WDSUB1, MREG, EFR3B, CEP15, RPP14, ZMYND8, GDA, COL1A2, REG4, DUS4L, SMARCD3, IGLV6-57, MLXIP, ERI1, PHB2,
THEM4, PLK4, ARHGDIA, CES1, DCBLD2, CYTH2, PIGG, BAX, OTC, CMBL, PELI3, ACTN3, FHOD1, CIB1, NMT1, LMBRD2, DSG2, SV2B, MYF5, ITIH4, DNPEP, ZC3H15, NPFF, GDAP1, PDE1C,
SCAND3, MAN1C1, FAM227B, IGDCC3, H2BC17, TNFSF13, EPB41L2, DOP1A, MYRF, TTC5, CLTB, SCX, RAP1B, CLTC, SIX4, EBNA1BP2, BTBD10, LPCAT4, RINT1, TSR1, NDUFB3, VIM, FAM86B1, SUPT16H, AGK,
RNF43, TAOK1, BACH1, APEX1, GSTZ1, SPRYD4, FILIP1, PDE4C, TMEM267, DHX16, ZGRF1, ZSCAN16, ZNF277, ZAR1, WNK1, CDC42EP5, RPL14, GIGYF2, GKN2, PRC1, LRATD2, MRPL12, NHEJ1, UBXN11, ANKRD22,
ARF5, ZNF43, STRN3, RAVER1, PNLDC1, ILRUN, APOA2, DMAC2, SNAPC1, CDK15, ACADSB, MAN1A1, NDC1, CHCHD1, CMTR1, ESPL1, BIRC3, APPBP2, KIAA0825, MTG2, APOE, TSSK3, TCF3, COG6, PHEX,
EFNB1, WDR83, TCIM, GDF11, DHDDS, TMC2, C1QBP, STRN, ATP6V0B, MPDZ, OR2M4, HERC6, UTP23, PIK3C2G, TRAPPC13, APOL2, ATG7, RIMS2, CWC27, NRM, OR6Y1, CD6, TAF13, ATAD1, SHISAL2B,
DYNLT2, SACM1L, MTFR1L, CCT4, USP4, GABARAP, FUOM, ALMS1, SFT2D2, TRAIP, WNT7B, NDUFV1, FAM171A2, MAPK10, TXNL1, CFAP119, ATF6B, SNIP1, PTPRK, TDG, OGG1, TRIM27, PDPN, IL6R, AHCTF1,
ZFX, MPRIP, B2M, PRRT1B, ZGPAT, EPHA2, FAH, SLC46A1, ATP9A, LIN9, NOTCH2NLA, FAM219B, HJURP, RMDN2, KNDC1, SEMA6D, CWC25, LMNTD2, CDKL1, APTX, STX5, CDC37, PPCDC, ADD3, RNF220,
GEMIN8, FERMT3, KLHL6, ACTG2, COL17A1, CFAP61, FGA, CHKB-CPT1B, CCDC77, HACL2, GTF2A1, SDCBP2, H2BC4, GJD4, MRPL42, THSD8, GPR161, MAFA, KALRN, CISD3, SMIM20, SLC35F5, RAPGEF1, PHGDH, ABCC5,
TNFRSF21, XXYLT1, RSBN1L, PLCD3, MAPT, RAD18, C9orf85, CFAP206, ERICH6, LCOR, FDX1, TRBV13, BRICD5, ADGRL1, SLC25A22, PCDHB4, PLPP3, TBC1D23, OTUD1, ZNF248, C11orf71, ZNF226, MRPL14, ADGRA3, EIF5A,
TMEM128, COPS9, TMEM150A, TMEM63A, TEX56P, NARS2, PRPS2, TMEM190, BEND3, KCNK13, DNAH10, PTBP3, PNP, RGS8, HNRNPU, FA2H, FOXL1, SFSWAP, CLYBL, CHIT1, FASTKD5, EXOSC2, CDH2, CRYBG1, COQ10B,
MGST1, SH3D19, MVP, DAW1, PLCB1, TCIRG1, ADAR, NDUFB1, VASH2, IL17RE, SLC9A5, KDM4F, TFAM, IGFBP2, SPINT1, ATP2A2, PSMA7, POLR2G, TNFRSF10C, ARMC2, COPS8, CDH8, ZC3H3, AP5M1, PIGN,
TMSB15B, HOXD11, PLA2G12A, EIF1AX, ACP2, ATOX1, MRPL17, SDHAF3, PPY, ZNF414, LRRC7, NUDT1, ZNF709, FDFT1, RABGEF1, RNF146, IDH3A, DESI2, SURF2, MTX1, WDR35, TMCC1, FAM174B, COMMD2, TXNDC11,
UPK3BL1, CDC42BPB, PLOD1, KCNH8, RBKS, RNMT, DZIP3, ECHDC2, DIABLO, RPLP2, OTULIN, MEIS3, PRTG, ESR2, NSUN5, TNIP2, SUV39H2, TMEM220, TRIM68, SMIM10L2A, MAP3K7CL, CRB1, EIF3G, RPS29, BLTP3A,
RASGRF1, OVOL2, SNX31, PTP4A2, CACNB3, NUP214, SEMA4G, APMAP, GAREM2, GBA2, RNF2, AJAP1, ECPAS, CRYZ, DNAJB1, LTBR, LMAN2, AHDC1, YARS2, GUCY1A2, KIFBP, TBL2, ZNF207, MALRD1, NOSIP,
CHST14, GTF3C5, GTPBP10, ZNF516, ARRB2, PIBF1, AK8, MOCOS, LNP1, OPHN1, TMEM184A, ZNF853, C18orf21, CAMLG, CPA1, TRAV2, SAP30L, TANGO2, C2orf42, PBX2, MRM2, CDK5RAP2, ELAPOR1, WDR53, RBBP8NL,
RSPO2, PCDH10, ATP5MK, ELP6, DOHH, PSENEN, FBXO28, TUT1, MBOAT1, DIPK2A, BRI3BP, AP2A2, GIPR, TRIM46, TRAJ23, PHGR1, PPP2R3A, TZMP1, KIF3A, SEC22C, PARL, LCE1E, ZNF584, TP53TG5, SULT6B1,
GYG1, EPOR, ENTPD7, QRSL1, CYP46A1, TMPPE, ITGA6, FUS, TRIM39, PTPRE, CORO2A, GNE, TMEFF2, UBL3, ARHGEF2, MTUS2, CFAP65, RBM33, GGNBP2, ADH4, TPGS2, MLLT10, RAB14, RFWD3, CHID1,
SRD5A1, RFX6, TMCO6, GSTP1, FAM111A, XPO4, BBS2, RUFY4, GALNTL5, TSPAN4, HSPBAP1, CYSTM1, SPART, DDX3X, PSMD11, SRSF11, CCDC7, MSRA, NKPD1, CIT, TBXT, CTDSPL2, MIA3, MRPS33, IGDCC4,
TNFSF12, PSMB7, VKORC1, PER1, MTFMT, TUBE1, SLX4IP, HIP1, RBM26, CCDC198, SRGAP1, UBE2F, ZDHHC9, HOXA2, UTP25, INAVA, PLCXD2, CD33, BANF2, PRELID3B, INSL6, ARHGEF12, HRH4, SMAGP, C6orf141,
RNF135, ARHGAP18, PAK4, MCPH1, ZNF335, TRIM47, ARMC7, WNT6, DUSP14, ATM, CACNA2D1, TMEM229B, GAREM1, RPS10-NUDT3, TRIM7, MYG1, KRT71, SEPHS2, CMPK1, USP15, AQP11, MAP3K20, CLPX, DERL2, MUC6,
POLR3A, ARHGDIB, FAM131A, SUMO1, PTH2R, BPTF, CCM2L, EDEM3, QSOX1, DHCR24, GET1, RAB28, OPLAH, MARCHF1, SEC13, ANKRD13B, TCTN3, RING1, GRIA2, ZNF326, IL4R, WDR82, IFITM3, LYPD4, MPHOSPH8,
APOOL, SVIL, POLR2B, UGDH, ZSCAN25, RABAC1, ENPP3, DRAM2, DHX38, GGACT, TMEM33, ZNF503, VMA22, FAM120A2P, PRR5, EXOG, TMEM167A, RNF169, RARS1, TUBA1C, FGG, FAM149B1, TWSG1, ACACB, PHRF1,
PRR23E, ARHGEF38, SLC30A3, THBD, BMERB1, ASTN1, CENPI, TELO2, NAP1L4, RFC4, EHBP1, GUCA1A, UBALD2, RNFT2, DHCR7, FRMD5, CCDC85C, RWDD1, KDM4D, ANXA13, FGF14, ANKS3, TOMM40, KRT19, AK9,
PCGF5, FBXO33, CYB561D2, MOV10, NME3, SRPK2, EXOC3L4, SNTN, DNAL1, RPL10L, MAP3K7, TET3, BRIX1, CCDC43, PSMC4, THSD7A, P2RX5, MLLT11, ASB13, RNF24, PARP2, TCEAL3, PHOX2A, ETV7, HBS1L,
BAHCC1, LRRC59, FIS1, DAP, CCR8, NLGN1, APBB1, NCOA5, RPL4, PNRC2, BRAT1, TTC6, CUL1, RPIA, CHST10, HSD17B12, HSPA9, TCEAL8, BMP6, TNFRSF10D, INTS3, ID3, DGCR8, EPX, AKAP7,
LDLR, PARP4, ZNF25, ULK4, CDK11B, PCBP2, ZFP82, PPP2R3B, ARHGEF39, LHX4, RAPGEF6, LINC02881, HM13, CCDC92, TRIM77, SPR, TMEM198, GPR137C, HAUS7, HIPK1, MTCL1, GTF3C3, ZNF77, SYK, EIF1AD,
CCRL2, CD14, IVNS1ABP, FARP2, PLCG2, RCL1, ARFGEF2, BBIP1, COX7A2L, NSUN6, ZPR1, HFM1, CHST4, MAGEH1, WDR76, NT5DC2, TRAPPC1, AHSA2P, BCAS3, AP1S3, CRIPTO, SERPINB9, KAT6A, CHPT1, MAFB,
OCLN, ZNF334, UBA52, HOXC9, BCDIN3D, NUDCD1, ZNF69, NUP35, ACOT1, ZNF81, YARS1, PNRC1, SRSF10, CDKL3, SUPT20H, TTC38, TMEM230, ABCD4, ADAMTS17, L3MBTL3, ZDHHC12, C3orf80, OLR1, ENTPD4, SLC41A2,
WNT5A, ARHGAP8, DRC3, CA2, TRAPPC6A, PTGES2, EEF1E1-BLOC1S5, PEX10, ADSS2, SRSF12, ZNF384, PIK3R2, BPGM, RBM43, HSP90AB1, CEMP1, ARHGAP42, AKR1B10, ATG4B, CBX1, KLF15, MICAL1, RPL13, SELENOI, TBP,
SLC5A11, TRGV9, TDRKH, ANKRD27, IL23R, BCAS4, ZFYVE9, COA6, NDUFB2, ARPC2, RYR2, HS2ST1, BRK1, NPM3, ASXL3, NXPE3, TMEM242, TBCB, FAM107B, CPNE1, LIPC, NDUFAF5, GPN1, TRAPPC11, RGS9BP,
CIBAR1, ADAP1, WDR44, POLD2, TMEM150B, TMEM272, TROAP, NPDC1, FANCD2, NTS, IQGAP1, RPS14, RRN3, ARSJ, NF2, PANK2, GPX2, GHITM, TRIP4, HELLS, TRIAP1, SSBP2, RSF1, CP, VSIG10,
MFAP4, GALNT10, HRCT1, HRC, AMACR, TIMM17A, PDIA5, MDH1, POM121L2, ZMYM3, ATE1, ALDOC, SLAIN2, PRPH, NSUN2, SSR4, NF1, EXT2, PAGR1, MS4A7, FRMD4B, MCF2L, NUDT5, SLC60A2, RNF40,
NLRP14, DNLZ, PNN, ZDHHC2, PACC1, CAPRIN1, ZDHHC24, STAR, SERPINB1, UBP1, ABCC10, BLOC1S5, S100A13, ZNF48, BLTP1, COX7C, SIRT7, PPIE, WDR45B, RHOD, LMO1, EEPD1, MYDGF, PELI1, SLC10A3,
COMMD3-BMI1, FNTA, ING5, FAM177A1, TEDC2, DUSP5, AZIN1, TMEM63B, TNFSF10, SPARCL1, MGAT4A, CRBN, CLDN1, SREBF1, H1-3, C20orf204, RCN1, ZNF687, MLEC, MAPKBP1, TEX30, FARS2, MS4A4A, SPDYA, GHRHR,
SLC75A1, GJA3, DPYSL3, UBAP1, ANKRD42, NSG1, PPIL4, PARP15, GZMK, KCNQ2, RNLS, TMEM161A, ATP6V1D, CD109, TIFAB, PSMD5, ADGRL2, CCDC192, FLNC, DIS3L, SLC38A12, RNF144B, LKAAEAR1, TRIM52, MAP4K1,
MICAL3, KIT, DRC12, CEMIP2, CMTM4, PIK3C2A, SH3YL1, PXMP4, PDIA3, AFTPH, ZNF44, PDE9A, RMND1, ZNF260, CDCA3, CDK20, PDXDC1, PRDM16, SCGB1A1, YBX2, PUF60, ZNF20, NDUFB10, TRPC4AP, HARS1,
DCP1B, SPATA33, FNDC1, HILPDA, MAP3K12, CFAP57, B4GALT7, AKIRIN1, AGTR1, DNAH11, CDV3, SEMA6C, PIEZO1, KPNA3, TEDC1, HES1, PAF1, EPB41L5, HAUS4, ARID4A, TFB2M, SP8, DCTN3, PTGFRN, ZNF510,
DNAJC16, TSPAN18, PLEKHG7, GEN1, ZSWIM6, FAM234B, EMG1, SOCS5, ABCC2, AQR, DYNC2LI1, RPS12, PALM, CCDC9B, CDON, COX16, ZHX2, RGS12, ZNF678, HDAC5, HDGFL2, ENPP4, SPOCD1, ELOF1, ZBTB14,
CALCRL, ALX1, VOPP1, BTBD2, SORBS3, COMTD1, CHD1L, IPO11, TET1, NCKIPSD, AKAP1, FCHSD2, AZI2, ARHGEF10L, SMIM8, KLHL36, LSM6, DUSP10, SPATA4, APOC1, OSMR, YPEL2, DRC2, MCTP2, PRKAG1,
TERF1, TSKU, MRPS28, MFSD2A, BBS5, NCAPH, BTG1, PLAGL1, ZNF524, RASSF9, RAB3IL1, CPAP, SELENOW, SLC25A13, CCDC159, FBXO27, ST3GAL1, LAMA4, GCNT2, PYM1, IFI30, LRRC8A, SYNM, CCDC163, XYLB,
AURKA, CD55, ZBTB41, CROCC2, SNX22, CNOT10, TRIM11, DPF3, RAF1, OPA3, C5, CRKL, RHOG, KCNK3, H2AJ, CSPG5, HENMT1, TCEA1, HNRNPA3, NUDT21, BNIP5, DFFB, CDK16, ZNF586, PRDM15,
C1orf167, YES1, SNX10, FBXW8, CNKSR1, HERC2, JRKL, CC2D2A, ETV3, TBC1D25, NEDD4, EFHC1, FLRT3, CORO7, CTBP1, FOXF1, LY6G6E, NUCLEOLIN, FHL2, PCYOX1, DTD2, ANO6, C3orf52, LIAS, AFM,
CHD7, TLCD4, VPS37C, AIMP1, TOMM6, MUSTN1, SEPTIN12, FZR1, ZNF276, RCOR3, ZNF341, ENO1, NAGK, BCL2L15, PSMG2, MRGPRG, GOLGA2, BOD1, EPCAM, XYLT1, SEC11A, CHAC2, COG4, PCDHB2, RAB11FIP1,
NRP1, CRX, CSF2, AP3B1, AP1G1, RAD54B, AHCYL1, NADK2, SGPP1, BLOC1S6, CYP4X1, PSMB9, FZD3, PLSCR2, SH3GL3, TSHR, PPIL3, ACTG1, SAMD12, ETFRF1, RIMBP2, SGSH, POPDC2, ZFAND4, MRPL34,
PET100, KIAA0319L, GDF15, LMLN, CYP17A1, PRKAR2A, IRF6, PCDHAC1, ABCC9, ART5, ENKD1, HEMK1, ASIC2, WSCD1, CLCN5, ITPK1, CDH24, ZRSR2, GPAM, PRDX1, SAP18, TMEM154, UGGT2, ZNF652, SCG3,
SPICE1, PPIH, MAGT1, TOMM7, CASKIN2, P2RY2, SOS1, TGM2, TAPT1, RBM15B, ZNF22, MAP3K3, UQCC1, HECTD3, ERF, ASPSCR1, LOC645967, LANCL1, MAPK1IP1L, MEGF8, BCL6, NME5, GAPDH, AURKAIP1, CNGA1,
KDELR2, PLGRKT, CEP164, GLT8D1, VCL, PLCZ1, RHOV, C11orf98, SARAF, GUCY2C, PHACTR2, PCCB, BCL7B, APOBEC3G, RPL26, HVCN1, PA2G4, SEL1L3, GALC, KHNYN, HIF1A, TOGARAM2, NSUN7, VWA2, FAM110A,
LATS1, CEP68, ST3GAL3, MAN2A2, CLSPN, CHCHD3, SDF4, SNAI3, PNPLA4, GULP1, PHYHD1, RASIP1, SERTM1, MYO1B, LPIN3, BTBD9, NIBAN1, GALNT1, ITGA9, ACADVL, SAT1, GRXCR2, MET, UNG, TUT7,
CLEC16A, COL13A1, CXorf58, PET117, SH3BP5, FAM53A, PGAP2, POLR2L, TMEM106A, PTPDC1, KDM6A, RASGRP1, LRRFIP1, CDK2, SH3KBP1, NELFE, BBS7, QRFP, FRMD3, SLC44A4, RASEF, BAG2, IDE, BBOX1, NOP58,
EPHB1, MRPS25, ZBTB18, EPN2, CACNB4, TMUB1, PITX2, GEM, ZBTB37, LRRC1, TONSL, RHBDF1, JSRP1, C5AR1, PARP12, TFF1, COG8, ELOVL6, TTBK2, TTLL7, GLE1, IMMT, FAIM2, MAP9, MACF1,
CYB5R2, PRRC2B, MSANTD4, BPHL, DDX59, KIAA0513, RPL36AL, NRG1, FRG1, GPRC5B, TEX53, IQSEC1, RIN3, ZNF594, SNAI1, ERH, TMEM131L, UNC119B, NOL7, HOXD12, HAPLN1, TBC1D20, ILF3, BLVRA, LAPTM4A,
ODC1, MAN2A1, TATDN3, MCAM, XPO7, MTHFD1L, RIPK1, CDCA8, RIOK3, EXT1, KREMEN1, EPC2, HIPK3, GRIA4, LEMD2, RAB5A, ZMYM5, EDF1, RGL3, WDR33, PIGM, VAMP3, ITPKB, NMBR, TMC7,
ZNF304, KCTD15, MARS2, ZNF808, TMEM64, RPL10, UFL1, TRAJ26, TMX3, ZMAT3, ALOX12B, SLC12A4, GSTK1, PKD1, ARFGAP1, CASP1, FBXO17, MTHFD2L, ELK3, CKAP5, LARP1, ZNF567, COPG2, TIMM44, ANXA9,
TCAIM, NKX2-1, ACP1, DNAJC4, MRPS5, PREPL, RTL10, EPB41L1, SPATA7, TIPIN, POMGNT2, GALE, NLK, NTNG1, PSMA6, USP47, HAUS5, CDCP1, NIPSNAP1, AP2A1, DCDC2, LRRK1, CCDC134, EXOC3L1, GNB1L,
SH3RF2, THRSP, CENPA, ZNF398, CUX1, SRRM2, HTRA2, LRP2BP, UNC45A, BTD, SARNP, PLBD2, CDH18, EID2, GNPTG, IFT57, LIPE, CNBP, CALHM6, NDRG4, SYNJ2BP, TTLL13, CCDC136, SETD1B, RPP38,
RIIAD1, KPNB1, ATP8B1, WFDC3, GFI1B, SPPL3, MRPL21, SUPT6H, ZNHIT1, RPS17, BCAP29, MYOM1, HERC3, NDST2, TSEN2, HTR3A, C21orf58, FYN, B4GAT1, RNASEH2B, ZNF189, MAPK13, CALCOCO2, DERL1, NPC1,
DHX34, PES1, DCAF12, DELEC1, CHTOP, ELL2, SWI5, UBE2F-SCLY, PIP4P2, CES3, ARF6, FAM13A, EPS8, POC1A, RIDA, SAE1, ZFP69, CLEC12B, SPARC, TALDO1, ZNF10, CHMP6, ZNF778, OR7D2, ACY3,
POU3F2, MAP3K9, MINDY4, APPL1, STXBP3, ACAD10, C1GALT1C1L, SDC3, CAPN11, DCAF16, ATP11A, NOP53, TCEAL1, GDF2, RBM42, RPS26, FNDC5, ITIH1, DUSP2, KIF13B, ZKSCAN2, POM121C, MEGF10, GABRA6, IBTK,
ARHGAP33, ZBTB39, EFCAB6, TMEM201, PGC, SRF, INPP4A, CEP97, RNF214, KLF11, SULT1A2, TRPM3, CXCL5, RTN3, AHNAK, ANKRD16, ARAP1, GLIS2, APPL2, SDF2, THOC1, PFN2, GPR19, TMEM259, PXMP2,
CLDN5, ZNF708, SLC67A1-AS, SSU72L6, HMGN2, GLTPD2, DOP1B, NIPAL2, NFKBIZ, ESRRA, USP48, MYO7B, MPHOSPH10, NFAT5, ABTB1, TPD52L2, CCDC13, BICD1, SEC24B, TGFB2, RESF1, CELF3, NDUFA3, SLC28A3, MNT,
PAIP1, UBR1, EDN2, AARS2, CTTN, RAC1, OGFOD3, SLC9A4, BCKDHA, TNFSF11, ATG5, HAPLN3, EMX1, JADE2, C1orf174, SKAP2, POLR1D, CD200R1L, SCML4, KCNH6, INPP1, MT-ND4L, NFASC, CTSA, ATF2,
ACTR1A, SLC25A12, MON2, WAS, CEP250, ALG9, TASOR2, NDUFS4, MYO19, H2AC4, SATB2, SFT2D1, PTTG1IP, TMEM145, YJU2, ESF1, TENM3, EIF3J, SND1, ESYT3, CYP26A1, PIWIL1, DNAH6, P3H2, LIG3,
NCALD, SEPTIN11, MARCHF6, GALNT7, MRGPRX1, IL27RA, LRTOMT, SMCR8, MRPS7, HSPD1, MAPK11, SYT6, PLAU, VPS36, GLYR1, STARD9, HRAS, RNF227, BIN1, TSNAX-DISC1, FAM86B2, DHX9, ITGAV, RNF166, BIRC5,
PAFAH1B3, ITGB8, HELQ, BUB1, SPTY2D1, CHMP4A, RMND5B, STMN3, MT-ND2, THBS2, SERPINA9, OR1E2, FBRS, NDRG2, ZNF133, CCNA2, MSLN, FLYWCH1, KAT5, FOSL1, LIMA1, ROR2, ACOX3, TBR1, CBLN3,
UBA5, ARMC5, FAM114A2, ENDOG, ADIPOR1, SCRN3, LCN12, GLI4, CKAP2L, RASSF7, UBA2, PDE2A, NDUFAF2, NRP2, YDJC, PIKFYVE, SMTN, TSLIG1, BLCAP, ATP6V1E2, PPP1R3D, TRPC1, ENPEP, GOLM2, ZNF383,
LIN37, LTBP4, ORAI3, NDUFA9, USP8, MRPS18C, CCNO, ST6GALNAC1, TGFB1, CTNNA1, NPRL3, SETBP1, CD276, COX14, CAMK2N1, EXOSC1, ALDH16A1, TSPAN9, TMEM125, CRABP2, MCAT, FAM193A, LMBR1, UBIAD1, NADK,
HDAC7, ATMIN, NCOA6, ECSIT, CD4, RBFOX3, MAPK8IP3, NPIPB8, PCDH12, RPL36, PI4KB, CFAP298-TCP10L, SP140L, GGA3, NABP2, ASB7, SFR1, CCDC124, PHF8, GPR155, CST11, TMEM214, FKTN, RGS3, USP28,
PDK1, TAF5, ADSL, EVI5L, CRTC3, VWF, GPR160, BLOC1S1, UGP2, TVP23B, H2AC20, CERS2, SLC20A1, LARGE1, ST8SIA1, G2E3, KCNT2, ABCB6, HEXIM1, SYCE3, MPP3, TTLL12, WWOX, CEACAM1, LRRC27,
FAM162B, HYI, CARD6, TSPAN13, SGK3, RPS6KA3, NEK5, MSX2, OR51D1, LAMTOR5, RNF185, TSNAX, TM2D3, KRABD4, RYR3, CD151, CATSPERB, ZNF529, TRIM37, ZNF491, ID1, C8orf44, ABTB2, TRAF3, LMF1,
CDK5, BCL2L2, LMO7, TRNAU1AP, SLC30A5, HSF5, EXOSC6, SCGB3A2, DUSP9, SLC5A5, PTMA, PDE1A, ADAMTS9, TOP6BL, STK31, PRKCE, MINDY3, ZNF700, C22orf31, KAT7, QPCTL, SHISA2, SVBP, THNSL1, TIE1,
RITA1, WASHC4, GVQW3, ITGA3, EIPR1, MUL1, H4C1, EXPH5, TEAD4, LGR6, TREX2, SMARCA5, CHMP2B, KIRREL2, ACLY, ZNF449, ZNF202, RASL11A, HCFC1R1, SNRPD1, UTF1, CAV1, B3GNT2, RPS6KC1, CSK,
FHL3, FICD, KCTD20, ZIC3, DAB2IP, MAD2L2, RTCB, PEAK1, XBP1, CASP7, TRIOBP, EIF2B3, RAD52, PLCD1, IRAG1, MYCBPAP, SNAPC2, INTS1, ACTR5, FAM32A, CAPZA2, THRA, POLA2, EGLN1, TRIM36,
ADGRG1, DYRK1B, ZNF160, SNURF, STIMATE-MUSTN1, KRT80, ACD, EML1, TRIM8, GMNC, PGF, PNPLA3, LEKR1, TEK, USE1, SKA2, STK4, CPSF1, TRIM15, MRPS24, ACBD7, BTF3, DPH6, CCND1, ALDH9A1,
NIF3L1, RNASET2, ZNF497, FBXL17, TOB2, LRRCC1, CLEC2D, ARTN, LEF1, RGS19, DVL2, MLX, C1QL4, MIB2, TMEM165, HSD17B14, SPINK9, MIEF1, TMEM42, C14orf132, PRRG2, PAH, EDC3, SACK1G, GNPNAT1,
RASSF6, RPS4X, ELK1, RSPH14, PDE8A, MICOS13, ELOA, VIPAS39, CLVS1, CDK19, C4orf36, KAZALD1, IQCJ, RPRD1A, MYCBP2, PCBD2, AOX1, SLC5A10, LMTK2, ETF1, ATP5ME, FBXL3, PDCD7, ARRDC2, PCSK5,
PALMD, TSPEAR, PRMT5, C2CD5, MTF1, KEAP1, SIX2, SCIN, JRK, SMC1B, TGFB3, TRAK1, PLPP4, NSD2, HDAC1, TAGLN, PIK3CB, KNSTRN, ANKMY1, POLD4, ZNF146, SPEN, SZRD1, JARID2, IGBP1,
PFDN4, LGALS7, C4orf51, SRPRA, SERPINA5, NR0B2, NAIF1, CRTC1, SLC39A10, TPD52L1, GSTA2, PRPF39, SNF8, TAS2R16, CSF3R, KCNH7, BTBD3, TRMO, ROPN1B, TMEM67, L3MBTL4, HROB, MRPL47, TRIML2, RMDN1,
ANKDD1A, DDX18, SLC35A4, PHF13, UBE2E3, NAPG, PUSL1, AKAP10, TLN1, RIPPLY1, MPG, MRPS34, ZBTB48, UNC5A, RALGAPA1, ZNF2, AMMECR1, FREM2, KANK1, ADGRL3, MRPS22, ANKRD6, TRMT6, ITFG1, ZNF324,
RHBDD2, UBE4A, KIF26B, MISP3, VPS39, IGLV10-54, UFC1, COASY, AHSA1, CCDC188, ASNSD1, KCNN3, WDR48, ZNF19, LIPT2, CDC73, MKRN1, CLIC3, FBP2, SLC40A1, ETV1, MEGF6, EPS15, TF, PAM,
ZFPM2, FOXP2, SLC39A6, SBF2, NELFB, SOX10, TMX2, USPL1, RPL23A, PDGFRL, SLC25A25, SEMA3F, TSLIG3C, GLS, UBQLN2, DYNC2H1, AIRIM, ARIH1, DAZAP2, RPGRIP1L, SLC39A4, ACYP1, SLC38A10, TAGLN3, CCDC68,
TRAJ2, SGPL1, F5, GPM6B, MID1IP1, RNF13, MOSPD1, CITED1, GFUS, TICRR, EPHA3, TRNP1, SMU1, ZNF284, RFX5, METTL3, SEZ6L2, TGOLN2, ITPA, RAD51B, CBLIF, CLCA2, ATG16L1, PNPLA6, TATDN1,
STC2, MICALL1, CCDC6, PHTF2, PDE12, QRICH1, LEMD3, CD58, ENPP5, ZNF726, PHAF1, YWHAQ, ARSG, MTHFR, SASS6, GIPC2, ATG4C, NSFL1C, ZNF592, POLR3B, RECQL4, ATF5, PISD, SLC33A2, TMCO1,
TDH, MKX, OSGEPL1, KRTAP2-4, FASTK, OR5M3, FHAD1, DPH1, STT3A, LRPAP1, RANBP3, PHIP, SELENOM, ACTR3, KIF13A, SLC18B1, PRG2, NMRAL1, ZBTB42, TRMT10C, CFAP251, NLRP8, GGA2, C5orf22, DOCK2,
PLCXD1, LAGE3, RFTN1, MAP1LC3B, FOXM1, MVD, OTULINL, ZNF829, EMP2, HELZ2, FMO5, FAM76A, C1RL, CROCC, REEP3, CREB1, OPN5, CLPB, DAD1, CSTF1, SULT2A1, SPAST, CWF19L1, PGA3, SUN3,
GPR141, PPP1R26, ANG, ADAM12, RNF121, NTMT2, REPIN1, SAMTOR, RRAGC, GRB10, INVS, INPP5A, SLC35H1, ZNF773, ZNF273, ASPH, ANKRD13A, HIPK2, ZNF596, CCDC85B, S100A16, TTC14, ANO8, ANXA4, HNRNPA1,
DLG1, FGF18, PGBD4, UGT1A1, CUX2, PPP6R3, ZNF350, PIERCE2, OSBPL7, RHOB, ZNF654, RPP40, EI24, PKD1L2, SLITRK3, RAP2A, NECTIN3, RNF8, PCBP1, STXBP1, MYB, RANGRF, ZNF181, SSBP3, IL33,
IGFLR1, PEX19, TRIM6, IFNAR1, CDC42EP3, EME2, MORN2, UBA6, F2RL2, E2F8, CYP4F12, TMEM86B, PARVG, FAM8A1, TIMMDC1, IFT74, AKR1C3, IRAK2, LIFR, COL4A3, COPZ2, CIRBP, TMEM65, CYRIB, XKR5,
DENND1C, ATP6V1H, TTC12, BRWD3, RANBP6, BLZF1, ZMAT2, S100A1, MSR1, DEPDC1, ZNF28, SRSF5, SDK2, PPP1R37, TMEM223, LHB, MAST4, ZNF780A, LHX1, LTF, DDC, BLTP3B, AP3B2, TEPSIN, BATF,
APCDD1, BEAN1, SAV1, ZNF507, SPAG9, RCBTB2, JUN, PSD3, FFAR4, PPP1R16B, PLIN3, PDK3, TARDBP, MYO7A, DNALI1, OSBPL2, STK17B, ZNF681, FABP5, IARS2, DAAM1, OXSM, GSAP, EGR1, TMEM179B,
ISLR2, TUBA1B, ACBD4, TMEM14A, C5orf34, TJP1, ZNF331, SS18L2, DST, SETD7, EIF4E2, TBC1D15, PDCL, CDH20, U2SURP, EFCAB8, SLIRP, DLX3, KCNJ13, C5orf15, DNAJC12, SLC44A3, HES6, PLEKHD1, MID1,
TLK1, PPM1E, ZNF675, PIM1, CHMP1B, ZC3H10, EXO1, SPSB2, EFNA3, SYCN, HSPA14, IST1, TXNIP, TTC23L, HGSNAT, DEFA5, SLC16A3, TRMT10A, PHLDA3, SORCS1, FSAF1, SMARCD1, THEM6, RNASEH1, ZAR1L,
UGT1A5, ZNF572, PPP2R5C, XTBD1, OFD1, PLCG1, MED7, IMMP2L, FBXO48, ETV3L, VAMP2, RELT, DRD4, NT5C2, VPS37B, AHCY, CCT2, CCDC175, TEX10, ERLIN1, NOS3, TNFAIP1, ADRM1, CD59, LCN8,
SLC39A7, HS3ST1, FAM168A, PLOD2, KMT2C, COL9A2, SP7, TRIM24, IK, OSGIN2, CPT2, PTPA, XKR8, CXCL8, DYRK3, NUDT3, TC2N, CSGALNACT1, ZNF747, BCR, GRN, MAP4K5, RNF10, PGGT1B, MUC20,
CACNB1, NOC4L, PCNT, OR51B5, DNAJB11, VIRMA, IL17RC, VTN, BCAT2, AK7, SLC35A1, SNX18, GGCX, FMN1, EHD2, THAP9, ABITRAM, TTPAL, NARF, PHOSPHO2, NKX6-3, UBE2D3, PDE4A, RTF2, PNPLA7,
NCBP1, ZNF547, ELF2, TMEM25, STPG2, ZSWIM8, GANC, SPRED1, PLK2, FMN2, DPEP1, SRSF9, ATPAF1, TRAF1, KIF11, CEACAM7, SYT5, RYK, TNFRSF12A, PRKAR1A, LGI4, SLF1, TRIM13, FBXL5, COX8A,
SLC25A1, AXIN2, TIMP1, ZFP69B, RTTN, SPRR2D, CYB5R3, PNPLA8, MAP6D1, HPSE, NOL4, PSMA2, TJAP1, CGRRF1, RAB37, PLSCR3, GATA1, DNAJA3, EMB, HDIP1, TBX1, ALS2, SPHK2, PAMR1, ACADL,
SYNJ1, SESN1, LYRM9, CACYBP, PDZD11, LMCD1, ANKEF1, LAMB2, RPUSD3, CBY1, ADTRP, MAD2L1BP, PSPH, FEZF1, ZBED8, VAMP5, FAAP100, TCERG1, MEP1A, SLC4A7, TNC, RNF5, CSF3, SLC51B, RHOQ,
NADSYN1, DEFB121, KICS2, SOWAHB, MXD3, GC, DPYS, CIITA, MRPL40, PHETA2, ZSCAN29, PGK1, PRIM2, ZNF254, MUC2, ACP3, GPR137, HBQ1, COL4A6, PRDM8, EIF1, SYNE1, DIAPH1, TSNAXIP1, CENPH,
TREH, MYO3B, CNOT1, ARHGEF16, REV3L, SUSD4, FAM81B, NFS1, SERINC5, POLR2H, DPY30, NCK1, FUBP3, CDT1, NFKB2, PIGL, GNA13, SUGCT, TRAJ40, GDI2, OR6M1, ERCC5, CHRNA5, ZC3HAV1, PTK2,
PACSIN2, DHODH, ZNF571, TMBIM1, RNF168, ZNF565, ZNF283, RFPL2, OPRL1, XPA, FAM199X, HGFAC, FBXW5, FOXN2, STPG4, GNPAT, CTDNEP1, TMA7, SECISBP2, LRRC2, MAOA, ERP29, GCHFR, IGFBP4, SOD1,
SPTBN4, PERCC1, PJA2, NAPB, HMGXB3, MRO, LGR4, LRP12, ESRP2, BCKDK, PTPMT1, ERP27, PDZD9, CLRN1, DAZAP1, DNM1, ZNF16, CDS2, TMEM92, SNX13, ATP13A4, ASPHD1, RCC2, B3GLCT, GATAD2B,
PIH1D2, AUTS2, HTR3B, TNPO1, STAT6, PODNL1, COG1, STXBP5, UTP20, XPO6, WT1, ZBTB7B, SH2B3, SP100, MVB12A, PRSS56, DKK1, CEP63, UBE2Q1, RPRD1B, SAFB2, NIBAN2, PRPF18, SYCP2L, NOLC1,
THBS4, BCL9L, ASB6, VSIG1, TTF2, CDKN2D, CDH17, NXPE4, IKBKB, LRP1, MMP1, DGKD, FXYD5, ARFIP2, RBSN, MON1B, SMIM30, SPAM1, THRB, LPIN2, TNFSF15, EEF1AKMT2, EPHA5, DLG2, NMRK2,
ENO3, SEC62, ELAVL1, ICE1, DPP4, SIRT2, SETMAR, PCDH9, NICN1, ACSF3, DYNLT1, OAZ2, ZNF791, SMOX, PAICS, HABP2, RPL22L1, MNAT1, ICAM2, LRRC66, ATOSB, BTG2, SH3TC1, UBE2T, PRH1,
CD99L2, ITPRIP, HMGCS1, ABHD12, TPP2, RUVBL1, CDH5, HAUS1, SMARCD2, ZNF394, STIM2, SEC14L5, ICAM3, FBXL20, NIP7, FAU, STOML1, CCDC174, SPATA6L, CZIB, CDK5RAP3, EMP3, VPS4B, TMEM98, PIERCE1,
SNRPG, SPNS3, PGM2L1, INTS10, YJU2B, KCNB1, MAGI1, CCNE2, STYK1, TCP11L1, PKHD1, FAM76B, ZNF215, KLB, TCF7L2, MIXL1, PLEKHO2, PLP2, CCDC102B, PITPNC1, BCL2L12, CEBPA, MARS1, VRK2, ATOH1,
MACIR, CCZ1B, ALDH1A2, NAV1, CA4, MAN2B2, CCT8, ENOSF1, DNAJC22, OR8I2, CISH, SLK, RAB4B, CREBZF, TNIP1, PNKD, ADAM15, GFRA3, MYCL, MFGE8, DPM1, CST9, ATR, S100PBP, KATNIP,
GATA6, UBFD1, CCL27, RHOBTB2, APOO, SLC1A4, KLHL27, TMEM68, CCSAP, PFDN5, RNF170, NDE1, RAB5C, SLC16A5, NEDD8-MDP1, PRSS23, STATH, HYCC2, KIAA1671, CAMSAP1, PUM2, ARPP19, ZNF793, CSTA, MAPDA,
ZDHHC7, BTC, OR9Q2, KLHDC7A, ZNF256, EPM2AIP1, PPP1R21, TCTN1, HCRT, FAM169A, LGI1, PM20D2, ZNF569, FAM185A, AP1AR, NEK7, PCED1B, NDUFAF6, UBQLN1, RPH3AL, TRAF5, CAPN5, CABYR, POMT2, DDAH1,
GIPC1, KLLN, ANP32A, ZXDC, SEL1L2, NHERF4, GNA14, CEP55, ASIC1, MRPL15, PIP5KL1, UCK2, PYCR2, ANAPC1, LPCAT3, GXYLT1, RPS6KA2, POMZP3, ACRV1, ST6GAL1, CKB, NUPR1, DNAI7, MACROH2A1, TRAPPC2,
TRGV1, LDHB, PPARA, APOBEC3B, UNC79, CARM1, COX20, BICRA, ZNF395, UBAP2, MARVELD3, CCNP, PDPR, C2orf69, FAM47E, PPAT, UGT8, NTF4, TINF2, RNF6, MTHFS, EP400, TMEM266, KRT8, FGF11,
GID4, FRA10AC1, IL1RN, TMEM79, DCBLD1, ZNF682, SPATA24, PRDM10, PUS7, UVRAG, TBC1D32, ZNF418, MPZL3, KBTBD2, C9, NOC3L, FRK, MGST2, KLK6, ACSL3, GGT7, GET3, MYOF, WASHC2C, CHCHD2,
CNIH4, ATG9B, ZBTB43, HOMER3, ANKRD37, ELOC, SPATS2L, SYNPO2L, ARL13A, IFI44, DISC1, PKD2, LRRC40, DDX6, TXNRD3, KLHL29, UBA3, NDUFC2, RPL24, KHSRP, YTHDF2, TFR2, MMAA, KIF22, GLDN,
QTRT2, GCSAM, H2AC11, FNTB, PIK3R3, CLUH, WDR70, CROT, DENND3, TMTC4, GATA3, EXOSC3, SORL1, TRAJ61, ZSCAN22, NEUROG1, URI1, LRRC61, TIMM8B, GJB1, SCTR, CTDSP2, EXOSC5, DUSP18, ALDH2,
PPP1R36, ACOXL, SMIM7, CD36, ADAMTS19, NDUFB4, GPRC5C, PROSER3, TIGD7, NIPSNAP3B, MAPK14, TMEM70, AFF1, BRD3OS, TMEM139, APBB1IP, STK17A, PFKFB2, RFC2, TIGD1, TSG101, CEP120, PCDHGB7, RBM3, PTPRB,
ZNF583, ZNF713, PARP1, LPIN1, PDE6B, TBC1D9, ECT2L, NPAS2, TMEM126B, RABEP2, CABLES2, NOP14, OXNAD1, SRR, TTC39B, ZFYVE21, ABCA7, CNOT4, ZNF639, MMACHC, SCUBE1, MAPK6, LCA5, PCNX1, ARHGEF7,
ANAPC2, NBAS, ARPC5L, NDUFB7, APOD, DHX30, PPP2R2A, LNPEP, MEST, NRL, CHI3L1, HEPACAM2, MAMSTR, RNF151, HDAC8, CYB5R1, TSLIG3A, ABHD11, TUBGCP4, BPNT1, NIPSNAP2, NCCRP1, NCOA7, CCDC97, FBN2,
POLR2I, ANXA10, PPIL6, ZNF438, ELMO2, CYLD, PHF20L1, CUEDC2, VPS13C, ARHGAP15, SMG1, HKDC1, PRMT3, PTEN, UGGT1, ABI2, ARHGEF15, CNIH1, C2CD4A, USP3, CD8A, PTPRJ, URB1, ZNF407, LRIF1,
ERAP1, BRMS1, C7orf33, CEP76, CCDC186, SIGIRR, TMC1, FASTKD4, RPL39L, ALKBH4, SELENOP, JADE1, NDUFAF1, KLK11, ZNF543, EPHB6, DCLK1, SLX4, TRAF6, TEAD1, CCL20, TMEM205, RBM25, THAP2, EYS,
TBC1D16, SMAD7, RNF141, SLC29A2, TTC19, SLC5A2, SMYD1, USP54, PCDHB13, OR2S2, STAT1, GNB1, ZNF264, TRAM1L1, TAF2, IL15, CAV2, GRSF1, PTPN12, HLTF, NEK4, TIGIT, OAF, TMEM225, HTATSF1,
C1GALT1, SCRT1, FSTL4, PITX3, TBX3, RBBP7, KLHL26, KIF18B, CD177, MAP3K6, TRAT1, PNPLA2, GREM2, ZDHHC1, KCTD13, EPHB3, SPG21, ADAMTS3, DPCD, USP53, PPP1R3C, IDH2, C6orf52, CD164, TFEC,
MAP7D2, NUSAP1, SMPD1, SSR1, SPATA17, SETD6, LEPROTL1, AVEN, ST14, OBI1, WNT10A, AFAP1L2, CCDC121, TFAP4, ARHGAP26, MDH2, ZNF577, HOXB4, PCDHB11, CLHC1, CDH12, ANKRD17, SEZ6, MCTS1, TRAV18,
SLC5A3, CD82, FAM237A, ENGASE, DCP2, TMEM38B, GPR3, RRM1, SLCO1C1, PGAP4, UNC119, KCNRG, PEX7, SPINT2, ZCCHC7, POFUT3, PLEC, ZNF621, VPS25, SLMAP, RAB21, TSPO, PSCA, SFXN2, PIGK,
GDPD3, GPRASP1, ACVR1, PCBP4, BTN2A2, SH2D5, S1PR5, SMIM10L2B, HIRA, VDAC3, DNAH2, ZFP90, PSME1, PPP3CB, TMC8, PDE11A, G3BP1, TMEM39A, GDE1, FEM1B, ACTL8, SON, BORCS5, POLR2J3, MMP16,
PIGS, STK40, KCNJ16, ARL6IP5, TECRL, RPAP1, ACTA2, PRXL2B, CCDC166, SNAPC5, RPL36A, HIP1R, PDAP1, LRP5, CASTOR3P, LRRC17, HACE1, GPBP1L1, DGAT2, CD44, ATP5PD, BCL11B, IER3, CUBN, MOK,
FADS2, GMCL1, SPTBN1, TPBG, DDX47, CPNE6, ZBTB3, C8G, CRIPT, UNC5B, ZNF148, M6PR, GET4, TATDN2, FLOT2, MOSPD3, BTBD6, UBE2S, TMC5, EEF1B2, EFNA1, BHLHE22, LCE1A, NPLOC4, MYO6,
ANP32E, L3HYPDH, EIF3A, BCL9, LRRD1, ZNF512, VWA7, CDCP2, EEF1E1, C8orf34, CS, KCNAB2, NRSN2, POLD3, ACOT2, ARAP2, MAVS, VCAN, AGAP1, ATP5PB, SMURF2, FGF8, B3GALNT1, CALM3, SF3B6
